Organism: Drosophila melanogaster
Source: FlyEnrichr
Each entry lists genes annotated to a Gene Ontology biological process.

regulation of cellular response to stress (GO:0080135): nonC, emb, p38a, Vhl, CG2921, park, CG11475, p38b
regulation of DNA metabolic process (GO:0051052): Parg, CG11788, eco, lok, CycE, p53, Dref
regulation of transferase activity (GO:0051338): CG6966, CG12084, Fem-1, Invadolysin, Nedd8, blw
protein-cofactor linkage (GO:0018065): Lipt2, Lipt1, CG14757, Las, CG12895, Pop5
pentose metabolic process (GO:0019321): CG3544, CG17010, CG3534, CG7322, CG13369, Rpi, oxt, Rpe
positive regulation of immune system process (GO:0002684): CG4793, CG1572, CG13559, Galphaf, Ras85D, chico, puc
peptidyl-diphthamide metabolic process (GO:0017182): Dph3, CG3184, Dph5, Dph2, CG1578, Dph4
regulation of cytoplasmic translational elongation (GO:1900247): Dph3, CG3184, Dph5, Dph2, CG1578, Dph4
coenzyme metabolic process (GO:0006732): CG1774, Dbct, scu, mal, CG1638, CG6178, CG1635, CG13771
protein tetramerization (GO:0051262): v, CG16986, CG16985, Klp61F, InR, pyx
acyl-CoA biosynthetic process (GO:0071616): pdgy, BckdhB, CG6178, BckdhA, ATPCL
carboxylic acid biosynthetic process (GO:0046394): Mthfs, pug, Uros1, smp-30, regucalcin, CG13551
negative regulation of protein modification by small protein conjugation or removal (GO:1903321): CG30496, SCCRO4, Cand1, CkIIalpha, hh
establishment of protein localization to mitochondrial membrane (GO:0090151): CG6878, CG14270, Tim10, Tim13, CG31229, CG34132
positive regulation of DNA-dependent DNA replication (GO:2000105): SuUR, CG31612, pn, otu, ssp, PolE2
establishment of protein localization to endoplasmic reticulum (GO:0072599): Srp14, Spase12, Rab3GAP1, Pmm2, Spase22-23, Spase25, Gtp-bp
regulation of DNA recombination (GO:0000018): Rtel1, Msh6, Fign, Xpd, Rev1, spn-A, hay
regulation of cellular carbohydrate metabolic process (GO:0010675): sNPF, Rx, Myc, Ide, Nmda1, CG6495, CG4328
negative regulation of cell motility (GO:2000146): scb, CG44774, mys, Kat60, Pten
regulation of response to wounding (GO:1903034): Hibch, Cbp53E, Rok, grh, Csp
coenzyme A metabolic process (GO:0015936): Ppat-Dpck, Dpck, Ppcs, CG5828, Ppcdc, fbl
ribonucleoside bisphosphate biosynthetic process (GO:0034030): Ppat-Dpck, Dpck, Ppcs, CG5828, Ppcdc, fbl
purine nucleoside bisphosphate biosynthetic process (GO:0034033): Ppat-Dpck, Dpck, Ppcs, CG5828, Ppcdc, fbl
glutamine family amino acid biosynthetic process (GO:0009084): r, Gs2, Got2, Got1, slgA, CG9674, GLS, P5CS
amide transport (GO:0042886): CarT, CG30392, CG8026, CG6299, cert
negative regulation of peptidyl-tyrosine phosphorylation (GO:0050732): CG8060, Socs36E, krz, pcs, et
aspartate family amino acid catabolic process (GO:0009068): CG6428, CG8526, Got2, CG9547, CG10184
negative regulation of cell morphogenesis involved in differentiation (GO:0010771): pros, HDAC1, Fmr1, CadN, Lrrk
protein-DNA complex subunit organization (GO:0071824): Caf1-180, Pbp49, Spt6, Pbp45, Pbp95, Trl
azole transport (GO:0045117): CarT, Vmat, Tpc2, Tpc1, Fic
negative regulation of receptor activity (GO:2000272): CG15537, drk, Cbl, qvr, kek1
regulation of metaphase/anaphase transition of cell cycle (GO:1902099): Spindly, Dhc64C, vih, rod, Cdc16, tws
G2 DNA damage checkpoint (GO:0031572): Blm, Msh6, tefu, Cdk1, Dsor1, mre11, Tctp, nbs
promoter clearance during DNA-templated transcription (GO:0001109): Cdk7, Ssl1, Tfb5, Tfb4, Tfb1, mrn, Xpd, hay
centromere complex assembly (GO:0034508): HipHop, Chrac-14, mars, Hat1, Nasp, cid, Cenp-C, Spc105R
regulation of chromosome organization (GO:0033044): wapl, mamo, slmb, mu2, Cenp-C
divalent inorganic cation homeostasis (GO:0072507): Nmdar1, Cib2, MTF-1, ZnT63C, Zip42C, park, Trpm
signal transduction downstream of smoothened (GO:0007227): Pka-C1, cos, CkIIalpha, fu, hh
regulation of ion homeostasis (GO:2000021): ZnT41F, shakB, ZnT35C, Cnx99A, ZnT33D, SERCA
regulation of methylation-dependent chromatin silencing (GO:0090308): Su(var)3-3, egg, wde, CoRest, Su(var)205, piwi, Panx

Collection: GO Biological Process 2018
